GO term: striated muscle dense body
Species: Xenopus tropicalis
Database: Gene Ontology annotations
Description: A vinculin-containing myofibril attachment structure of striated muscle that connects sarcomeres to the extracellular matrix. In nematode body wall muscle, the dense body performs the dual role of Z-disk and costamere.
Identifier: GO:0055120
Parent terms: is a cellular anatomical structure; part of contractile muscle fiber
Aspect: cellular component
Evidence codes: IBA biological aspect of ancestor

Genes annotated directly (1):
- frg1 (FSHD region gene 1): is active in, IBA
